Relations of Homo sapiens TMEM104 in MSigDB transcription factor motif sets, through Pathway Commons

TMEM104 has its expression controlled by CEBPA; CEBPB; JUN; REPIN1.